# glycerol-phosphate:phosphate antiporter activity

Organism: Escherichia coli K-12
Source: Gene Ontology annotations
Aspect: molecular function
Evidence codes: IDA direct assay

Enables the transfer of a solute or solutes from one side of a membrane to the other according to the reaction: glycerol phosphate(out) + phosphate(in) = glycerol phosphate(in) + phosphate(out).

Genes annotated directly (1):
- glpT (sn-glycerol 3-phosphate:phosphate antiporter): enables, IDA PMID:3522583

Identifier: GO:0015527
Synonyms: glycerol-phosphate:inorganic phosphate antiporter activity
Parent terms: is a organophosphate:phosphate antiporter activity; is a organophosphate ester transmembrane transporter activity; is a carbohydrate derivative transmembrane transporter activity
